calcium:proton antiporter activity
Danio rerio, Gene Ontology annotations

Enables the transfer of a solute or solutes from one side of a membrane to the other according to the reaction: Ca2+(in) + H+(out) = Ca2+(out) + H+(in).

Identifier: GO:0015369
Synonyms: calcium:hydrogen antiporter activity
Parent terms: is a calcium:monoatomic cation antiporter activity; is a metal cation:proton antiporter activity
Aspect: molecular function
Evidence codes: IBA biological aspect of ancestor; IEA electronic annotation; ISS sequence or structural similarity

Genes annotated directly (2):
- cax2 (cation/H+ exchanger protein 2): enables, IEA
- letm1 (leucine zipper and EF-hand containing transmembrane protein 1): enables, ISS; IBA; IEA
